Familial primary hypomagnesemia with hypercalciuria and nephrocalcinosis without severe ocular involvement ORPHA:31043
Homo sapiens, Enrichr library Orphanet Augmented 2021

Set type: genes associated with a disease
Resource: http://www.orphadata.org/

Genes (101):
CYP4B1, BTC, CCDC198, SCEL, BBOX1, GGT6, CLDN16, WFDC6, CYP8B1, KRT5, UGT2A1, XDH, KRT4, RHBDL2, FOXQ1, TSPAN1, RASSF6, INAVA, EXPH5, KRT15, MUC15, PIGR, MARVELD2, DSG3, LAMC2,
LDLRAD1, MAB21L4, PLEKHG7, DEFB1, DNAH5, CYP2B6, C11orf97, CP, GDA, RASSF9, ITGB6, GSTA1, CLDN1, SAA1, CFAP57, ANXA4, STAP2, KLK10, TP63, SERPINB3, SCNN1A, GSTA2, BPIFA1, PRRG4, SYT8,
FETUB, SULT1E1, ITGB8, ADGRF1, UGT2B7, MACC1, IVL, KLK11, S100A14, NECTIN4, SAA4, TMPRSS4, GJB5, RP1, ADH7, CHMP4C, ABCA13, DCDC2, VGLL1, ANXA8, TACSTD2, DUOXA1, S100A2, SLPI, FGFBP1,
KRT6A, SAA2, LIPH, HOATZ, NEURL3, CDH16, GJB3, ELF3, ARHGEF28, SLC34A2, GRAMD2A, GJB4, EHF, CXCL17, ILDR1, UGT1A6, GSDMC, UPK1B, HES2, SRD5A2, SERPINB11, VTCN1, TRIM29, CIMIP1, SERPINB13,
KRT7
